Gene set: regulation of transforming growth factor beta1 production
Species: Homo sapiens
Database: Harmonizome dataset GO Biological Process Annotations
Description: Any process that modulates the frequency, rate, or extent of production of transforming growth factor-beta1. (Gene Ontology, GO_0032908)
Link: http://amigo.geneontology.org/amigo/term/GO:0032908
Set type: biological process
Association: gene-biological process associations from curated gene annotations
Measurement: association by literature curation

Genes (8):
- ATP6AP2 (ATPase H+ transporting accessory protein 2)
- CD2AP (CD2 associated protein)
- CX3CL1 (C-X3-C motif chemokine ligand 1)
- FOXP3 (forkhead box P3)
- FURIN (furin, paired basic amino acid cleaving enzyme)
- GATA6 (GATA binding protein 6)
- SERPINB7 (serpin family B member 7)
- THBS1 (thrombospondin 1)
